Organism: Candidozyma auris
Source: Gene Ontology annotations
Aspect: molecular function
Evidence codes: IEA electronic annotation

Genes annotated directly (1):
- CJI97_002545: enables, IEA

GO term: biotin synthase activity
Catalysis of the reaction: (4R,5S)-dethiobiotin + [sulfur carrier]-SH + 2 reduced [2Fe-2S]-[ferredoxin] + 2 S-adenosyl-L-methionine = [sulfur carrier]-H + biotin + 2 5'-deoxyadenosine + 2 L-methionine + 2 oxidized [2Fe-2S]-[ferredoxin].
Identifier: GO:0004076
Parent terms: is a sulfurtransferase activity
